Organism: Homo sapiens
Source: Enrichr library ARCHS4 Kinases Coexp
Set type: genes whose expression correlates most with the named gene across public RNA-seq samples
Resource: http://amp.pharm.mssm.edu/archs4

Genes (299):
CCNG1, ZDHHC20, SKA3, DCP2, PHGDH, SKP2, DDX3X, EPRS1, SALL4, RSL24D1, TMX1, PCNA, PMAIP1, NRAS, DNMT3B, DEPDC1, ADSS2, PPAT, WDR75, IPO5, TERF1, JADE1, UGP2, NAP1L1, CCT2,
NUP54, HNRNPF, ANOS1, L1TD1, RBM27, ILF3, GINS1, TTK, HSPA9, CDYL, ZSCAN10, SMS, MIS18BP1, CCT4, SLC39A10, CCT5, HHLA1, HEATR1, FZD7, EIF4B, POLR3G, NACA, NAA50, NAE1, SF3B1,
APELA, IDH1, TFAM, NPM1, NEMP1, NKX1-2, PDS5A, SLC7A3, CNMD, RPL39L, RPL4, RPL10A, CDC7, PAWR, SERBP1, CDC6, MARS2, PPP1CC, DPPA4, XPOT, LYPLA1, HAUS6, PTBP3, AHCY, ARL5B,
NUP210, CRIPTO3, CCT3, MASTL, RAN, CRIPTO, LRPPRC, TKT, HNRNPA2B1, ANP32A, RPL3, RCC1, MCM2, ZNF146, API5, CSE1L, NUP155, H2BC10, DESI2, TTF2, SPCS3, PDCD11, CENPU, EXO1, DEPDC1B,
GART, RBPMS2, HMMR, DSCC1, MTHFD2, VRK1, ADAMTS19, SYNCRIP, GRPR, EIF3E, BZW1, ZIC3, CHML, CDC123, CPSF6, LIN28A, TPP2, SRPK1, WDHD1, MCM5, PARP1, LMNB1, CHD8, NDC1, CEBPZ,
PODXL, USO1, PRPS1, PHC1, XPO1, SMARCC1, CCNA2, SET, CER1, SMARCA5, PAICS, EIF1AX, CLDN6, ANKRD18CP, NSUN2, XRCC6, FANCI, EEF1A1, CHAF1A, IARS1, SLC25A13, GPC4, RPA1, CMTM6, RBBP7,
UBA2, CDCA7L, LARS1, DEK, PSIP1, PRKDC, RPL12, KIF20B, RP11-240B13.2, BUB1, NCAPG2, CCT6A, IGF2BP3, MCMBP, TNPO1, TRA2B, CENPI, RRP1B, XRCC5, EPHA1, NOLC1, POLA1, POU5F1, PRMT1, GPBP1L1,
HNRNPA1, MCM6, SLC38A1, C13orf42, TAF4B, ORC1, DLGAP5, ABCE1, IPO7, MSH2, PUS7, ICE1, MAD2L1, SEPHS1, YARS1, HSP90AB1, NLGN4X, RRAS2, AP1S2, NUP50, RCC2, G3BP1, LTA4H, NONO, JARID2,
GMPS, AMD1, UBE2E1, RANBP2, HELLS, TARS1, ARID3B, MCM7, KDM1A, MRS2, HNRNPL, TXLNG, HNRNPC, TIMCC, HNRNPU, GLO1, SAE1, VRTN, MCM4, RBM12, LDHB, HSPD1, DCPH1, DDX18, ANAPC1,
DDX21, TMPO, LAPTM4B, TRIM28, RIF1, DHX9, BUB1B, NUP205, CIP2A, AKIRIN1, EIF3M, NSD1, ORC2, NCAPD2, TRIM71, USP44, TIMELESS, FUBP1, NUDT21, GDI2, MCM3, DHX15, ABHD12B, ZNF732, SFPQ,
SSB, WDR43, IGF2BP1, SUPT16H, CBX3, BCAT1, SLC2A3, CNOT1, ARHGAP19, HAUS4, TCOF1, SMC4, EMB, GJA1, EIF2S3, KPNB1, ZFP42, SKIL, RFWD3, MSH6, NCAPG, SRSF10, PRPF40A, NUFIP2, NUP153,
URB2, NR6A1, SLC16A1, PPP4R2, USP1, ETF1, LBR, XPO5, SP3, KIF11, PFAS, G3BP2, CCT7, CDC25A, PARPBP, PSAT1, DKC1, TSR1, TOPBP1, CCT8, HNRNPK, RFC3, SRSF1, UTP18

Gene list: STK26 human kinase ARCHS4 coexpression
